NDUFA9
Homo sapiens, miEAA, NPInter mature

microRNAs (3):
hsa-miR-100-5p, hsa-miR-23c, hsa-miR-31-5p
